Transcription factor: ZFP82 (ZFP82 zinc finger protein)
Species: Homo sapiens
Database: ChEA3 tissue library, fibroblast
Content: genes co-expressed with the factor in samples of this tissue

Co-expressed genes (300):
ZNF431, POTEC, ZNF442, MPV17L, ZNF283, DIPK2B, AC009967.3, GRAMD4P3, ART3, ZNF347, RNF125, SHE, CREG2, CCDC62, AC016712.1, HCAR1, CYP1A2, RP11-307A17.2, RPL29P25, RP11-483G21.3, ZNF486, IKZF3, ZNF611, BCL2L14, C2orf81,
ZNF738, ZNF724, LAT2, SERPINA10, HMGB1P39, HOGA1, PDILT, PRSS27, ZNF681, ZNF566, PTPN3, CTD-2542C24.2, RPAIN, MSH5, ACAP1, ANXA13, DCDC1, ZNF99, ZNF675, KRTAP9-6, SPATA31A7, ZFP30, CHCHD5, SGK3, ASB11,
ZNF723, MS4A7, CHST9, ZNF793, ZNF788P, ZNF844, ZNF714, RP11-796G6.1, ELOCP33, ZNF677, KHDC1, ACBD7, IMMP1L, KCNJ11, CEACAM22P, RP11-382D8.5, CYP4F3, BCLAF3, AC110926.4, ZNF542P, CATSPERG, YPEL1, METTL2B, FRMPD1, MPIG6B,
NWD1, ZNF544, CTXND1, CLEC7A, MIMS1, RP11-77H9.1, HAVCR2, ZFP14, SPRYD4, RDH13, MAEL, OPRD1, PCDHA10, TMPRSS3, AIPL1, FAM227A, UGT1A1, ESCO2, PABIR3, NIPAL1, SACK1F, CRLF3, DHRS2, DNAH11, RP1L1,
CCDC198, SLC35A3, FOXN2, PRRG4, PANO1, EFCAB6, ZNF665, ZNF430, OSGEP, AC016582.2, CFAP107, ZNF8, RP11-566K19.12, FAM221A, ZNF850, SAR1B, ZNF257, PAAF1, RO60, RP11-74M13.4, LRRC25, CCDC88B, RASSF6, GCNA, RNFT2,
RP11-480I12.9, SPATA6L, WFDC8, ZNF599, DNAAF1, LCTL, F2RL3, EBPL, ZC3H12D, AACSP1, SCNM1, CD96, BRI3BP, ZNF726, ZNF699, FRG2, CH507-9B2.9, CYTH4, RP11-753C18.8, PRR19, MYLK3, FBXW12, GPRASP3, ZNF562, YWHAQP5,
MSH6, ZNF345, HELB, STMND1, TCF23, FAM47E, TMPRSS12, ZBTB8B, ZNF660, MRPL49P1, PTPN2, SLFN12L, PCDHA4, HAP1, PLIN5, ZNF148, MTO1, H2AZP3, GAL3ST1, IAPP, RP11-270M14.1, RP5-1000K24.2, PRELID3B, GINS4, CTC-281F24.3,
CTD-2063L20.1, C4BPB, ZNF519, SLC30A2, METTL2A, PSMD10P2, ZNF674, SMAD2, YAF2, CCDC122, STAP2, SYT5, CLMN, CTCFL, AP5S1, CLN3, ONECUT3, GNL2, ADGRG2, TMEM192, KARS1P3, ZNF451, KLRD1, ZNF529, CCL22,
CTD-2026D20.3, AGBL4, LIX1, MSH2, RP11-551L14.4, RTP1, LHFPL5, ZNF789, ZNF716, FCRL5, OCLN, RPL26P37, CA1, INKA2, AGXT, HYAL4, ZNF169, CRYBB2P1, PDZD7, KLHL35, RP11-488C13.1, RP11-561N12.2, C2orf15, AACS, SFTA3,
EYS, MOCS3, KDM2B, SSBP1, MTRFR, OR7H1P, ACOT11, LRRC57, RABL2B, ZNF98, CFAP97D1, FBXW10, EXOC3L2, CCDC169, NCMAP, TTYH1, RP11-153M7.3, ATCAY, ZCCHC9, VAV1, ATP10B, ZNF43, CYP46A1, ZNG1A, IYD,
SLC13A5, TMEM33, ECD, TNFSF14, RRN3P1, RP11-231P20.2, AC092933.4, PDE3B, CYP20A1, RP11-175P13.3, ZNG1F, CACUL1, LINC02210, CHP1, PGM5P2, VSIG1, KIR3DX1, CFAP221, NPAT, PPIL3, RP11-583F2.1, PKD1L2, RP11-484L7.2, ZNF479, RP11-6J24.3,
POU2AF1, TTLL2, C5AR1, A1BG, GYG2P1, CGAS, FCN1, CCDC144NL, ZNF813, AP000347.2, SLC9A3P2, TRAPPC2, TSEN54, FCRL2, ZNF570, AQP6, HSFY2, CHURC1-FNTB, RPS6KA5, RCSD1, FABP2, ABCA13, OR7E19P, WDPCP, CDH18
